Organism: Homo sapiens
Source: Enrichr library Jensen COMPARTMENTS
Set type: proteins located in a subcellular compartment
Resource: http://compartments.jensenlab.org/

Genes (29):
ACACA, AHSA1, ASPRV1, BTK, CAPN1, CAPNS1, CBS, CPE, EMP1, FANCC, GAA, GGA3, GLS, GRN, GSTM1, IMMT, ITGA2, MECR, MMRN1, MT-CO1, MT-CO3, MUL1, PRDM10, PREP, RAB8A,
SLC25A3, SNORD80, TPR, TTC3

Gene list: MECO complex
